Organism: Saccharomyces cerevisiae S288C
Source: Gene Ontology annotations
Aspect: biological process
Evidence codes: IBA biological aspect of ancestor; IDA direct assay; IEA electronic annotation

Genes annotated directly (5):
- FSF1 (Fsf1p): involved in, IDA PMID:30442778; IBA
- ATM1 (ATP-binding cassette Fe/S cluster precursor transporter ATM1): involved in, IDA PMID:25006243
- POR2 (putative porin POR2): involved in, IBA
- POR1 (porin POR1): involved in, IBA
- MTM1 (Mtm1p): involved in, IEA

Further genes annotated to more specific terms (39):
ACL4, AFG3, CAT2, HEM25, MCX1, MDJ2, MGE1, MGR2, MPC1, MPC2, MPC3, ORT1, PAM16, PAM17, PAM18, SAM35, SAM37, SAM50, SSC1, TIM17, TIM21, TIM23, TIM44, TIM50, TOM20,
TOM22, TOM40, TOM6, TOM7, TOM70, TOM71, XDJ1, YAT1, YAT2, YIA6, YMC1, YMC2, YME1, ZIM17

GO term: mitochondrial transmembrane transport
The process in which a solute is transported from one side of a membrane to the other into, out of or within a mitochondrion.
Identifier: GO:1990542
Parent terms: is a mitochondrial transport; is a transmembrane transport
Child terms with annotated genes: carnitine shuttle (3); import into the mitochondrion (35); mitochondrial L-ornithine transmembrane transport (3)
